Organism: Homo sapiens
Source: UniBind robust binding sites (part 3 of 8)
Method: ChIP-seq peaks with a well-placed motif match, within 1000 bases of a transcription start site; from most of the collection's experiments

Genes with a site, most supported first, continued:
ZC3HC1, COPG2, AC234644.2, LINC-PINT, AGBL3, IFT56, ZYX, FAM131B-AS2, ZNF212, ZNF767P, TNKS, INTS10, PPP3CC, SDAD1P1, BNIP3L, CCDC25, RNU6-1276P, PPP2CB, LETM2, AP3M2, AC103724.3, TCEA1, TGS1, TMEM68, NSMAF,
YTHDF3, ENSG00000270673, LACTB2, XKR9, ENSG00000285579, TERF1, RDH10, RPL7, ELOC, PARAIL, RIPK2, PDP1, MIR378D2HG, MIR378D2, INTS8, MTDH, AP002982.2, ENSG00000202360, KLF10, AZIN1, ENSG00000289653, ENSG00000253320, EBAG9, EBAG9UORF, RAD21,
RAD21-AS1, MIR3610, DSCC1, ENSG00000253720, NDRG1, TRAPPC9, CHRAC1, ZFP41, ENSG00000264668, ZNF696, ENSG00000272172, HGH1, HSF1, BOP1, ADCK5, C8orf82, ZNF16, SMARCA2, RFX3, ENSG00000232104, ENSG00000288963, JAK2, NFIB, KLHL9, NDUFB6,
DNAJA1, DCTN3, SIGMAR1, LOC730098, AL162231.2, ENSG00000261215, VCP, STOML2, GBA2, RGP1, AL133410.2, DCAF10, PTAR1, SMC5, ENSG00000268364, ABHD17B, C9orf85, NMRK1, OSTF1, AL353752.2, CDK20, ENSG00000289123, SLC35D2, TDRD7, AL512590.3,
TRMO, AL499604.1, TEX10, SLC44A1, TMEM245, DNAJC25, DNAJC25-GNG10, LRRC37A5P, PHF19, CNTRL, RABGAP1, ENSG00000286718, SLC25A25, NAIF1, GOLGA2, SWI5, TRUB2, COQ4, PKN3, SPOUT1, PTPA, FUBP3, ABL1, SURF4, STKLD1,
VAV2, PPP1R26, SNAPC4, RABL6, EXD3, NOXA1, DPH7, SLC25A6, PNPLA4, TCEANC, MOSPD2, FANCB, PIGA, BCLAF3, RPS6KA3, MBTPS2, CXorf58, APOO, DDX3X, KDM6A, ZNF674, ZNF674-AS1, UBA1, PIM2, GRIPAP1,
KANTR, AL591212.1, SPIN4, KIF4A, PDZD11, PIN4, RPS4X, ARMCX5, ARMCX5-GPRASP2, WDR44, SLC25A5, SLC25A5-AS1, NKAP, ENSG00000282933, ZBTB33, UTP14A, ZNF280C, RBMX2, RAP2C, RAP2C-AS1, RTL8A, MMGT1, SLC9A6, EOLA1-DT, EOLA1,
ENSG00000241489, EOLA2, EOLA2-DT, VMA21, AF274853.1, IDH3G, SSR4, HCFC1, RPL10, AC245140.2, NOC2L, INTS11, CPTP, ATAD3A, SSU72, SSU72-AS1, MIB2, AL691432.2, FAAP20, AL031848.2, PLEKHG5, NOL9, TAS1R1, VAMP3, RERE,
MTOR, UBIAD1, MTHFR, CLCN6, CASP9, RNU1-2, ZNF436, ZNF436-AS1, E2F2, TMEM50A, MAN1C1, SH3BGRL3, PIGV, EYA3, EPB41, SPOCD1, KHDRBS1, AL109945.1, CLSPN, TRAPPC3, GNL2, RRAGC, RRAGC-DT, LOC130932201, LOC107984948,
DYNLT4, ENSG00000290041, BTBD19, TESK2, ENSG00000288208, AKR1A1, NSUN4, LINC00853, ENSG00000225506, CDKN2C, ZFYVE9, CC2D1B, AL513218.2, CZIB, CZIB-DT, TTC4, JUN, USP1, ENSG00000288804, BTBD8, DPYD, SNX7, ENSG00000280040, STXBP3, CLCC1,
STRIP1, LOC105378895, CEPT1, DRAM2, CTTNBP2NL, RHOC, TRIM33, WARS2, WARS2-AS1, ENSG00000244619, TXNIP, FMO5, CHD1L, OTUD7B, GOLPH3L, ADAM15, SLC50A1, TRIM46, KRTCAP2, CLK2, LAMTOR2, BCAN-AS2, POGK, PRRC2C, RABGAP1L,
RNF2, SWT1, TRMT1L, RO60, UCHL5, CSRP1, CSRP1-AS1, RBBP5, CDK18, HHAT, NSL1, TATDN3, RPS6KC1, RAB3GAP2, BROX, AIDA, FBXO28, WDR26, ENSG00000275406, COQ8A, ARF1, RAB4A, RAB4A-AS1, TSNAX, TSNAX-DT,
TSNAX-DISC1, ENSG00000287856, LINC01132, TBCE, LOC124904559, EDARADD, AHCTF1, PFKP, MLLT10, COMMD3, COMMD3-BMI1, ZNF438, AL359546.1, KIF5B, ZNF25, ZNF25-DT, ZNF239, RASSF4, TMEM72-AS1, AL353801.3, WASHC2C, ENSG00000290460, PARGP1, TIMM23, WASHC2A,
WASHC2EP, CISD1, CDK1, AIFM2, SAR1A, PCBD1, NUDT13, ENSG00000272916, ADK, AP3M1, KAT6B, VDAC2, ENSG00000272692, AC010997.5, GLUD1, SHLD2, STAMBPL1, LIPA, FGFBP3-AS1, FGFBP3, BTAF1, TCTN3, FRAT2, ENSG00000225850, ZDHHC16,
EXOSC1, PYROXD2, ENTPD7, AL133353.1, LZTS2, ENSG00000288844, ACTR1A, STN1, SFR1, GSTO2, MIR4482, DUSP5, BAG3, INPP5F, FAM24B, C10orf88B, AL731577.2, ENSG00000289280, DEAF1, TMEM80, CTSD, RHOG, TRIM68, FHIP1B, CNGA4,
AKIP1, HTATIP2, SVIP, AC006299.1, METTL15, TCP11L1, CAPRIN1, LOC101929918, NR1H3, ACP2, CELF1, FNBP4, CNOT12, AP000781.1, GLYATL1-AS1, FAM111A-DT, LOC100422399, FADS1, FADS2, GANAB, INTS5, SLC3A2, STIP1, ENSG00000289486, CDC42BPG,
EHD1, ATG2A, CAPN1, CAPN1-AS1, TIGD3, ENSG00000289231, EFEMP2, YIF1A, SSH3, NUDT8, NEU3, TSKU, TSKU-AS1, PRCP, DDIAS, CTSC, LOC101929174, SMCO4, CASP4, SLC35F2, C11orf65, CFAP68, FDXACB1, ENSG00000258529, C2CD2L,
TLCD5, JHY, SCN3B, VWA5A, MSANTD2, MSANTD2-AS1, STT3A, ENSG00000149557, DDX25, PUS3, APLP2, VPS26B, NCAPD3, NINJ2, CRACR2A, ENSG00000283138, TNFRSF1A, VAMP1, GAPDH, ENSG00000255966, C12orf57, RNU7-1, U47924.2, C1RL, C1RL-AS1,
PEX5, AC018653.1, NECAP1, ENSG00000279865, LOC105369728, ENSG00000291107, MANSC1, H4C16, WBP11, C12orf60, EPS8, CMAS, ITPR2, MED21, DDX11, DDX11-AS1, CPNE8, YAF2, RAPGEF3, SLC48A1, HDAC7, ARF3, ENSG00000272822, DNAJC22, TFCP2,
SP1, CISTR, HOTAIR, CBX5, CDK2, PMEL, RNF41, SPRYD4, GLS2, ENSG00000285528, STAT6, PTPRB, GLIPR1L2, KRR1, PHLDA1, ENSG00000257839, ZDHHC17, SOCS2, ELK3, LINC02453, TMPO, TMPO-AS1, SLC25A3, SCYL2, DEPDC4,
GNPTAB, NOPCHAP1, TCP11L2, CORO1C, ALKBH2, ANKRD13A, ENSG00000280426, IFT81, ATXN2, ATXN2-AS, ERP29, TMEM116, SBNO1, MIR8072, RILPL1, BRI3BP, LINC02372, LOC105370061, RAN, SFSWAP, ANKLE2, IL17D, AL161772.1, NUP58, AL590787.1,
STARD13, SUGT1P3, KBTBD7, AL138963.4, RCBTB1, TRIM13, MIR3613, INTS6-AS1, DIAPH3, UCHL3, ENSG00000261553, DNAJC3, DNAJC3-DT, ATP11A, ENSG00000274922, ENSG00000259060, ZNF219, TMEM253, HNRNPC, PAX9, ARF6, SOS2, DHRS7, FUT8, ENSG00000276116,
VTI1B, ACTN1, MAP3K9, MAP3K9-DT, SIPA1L1, PSEN1, ENSG00000259687, CEP128, GLRX5, BEGAIN, WDR20, RCOR1, MARK3, AL583722.2, CLBA1, NIPA1, MKRN3, CCDC32, KNL1, GCHFR, SNAP23, CTDSPL2, ENSG00000259595, TRIM69, SHF,
AC051619.8, DTWD1, FAM227B, ATOSA, ENSG00000287500, NEDD4, LINC03065, PLEKHO2, ENSG00000249240, RPLP1, ENSG00000260173, PKM, CD276, AC090826.2, EDC3, ULK3, HMG20A, PEAK1, SNHG21, AC105339.6, ENSG00000279708, WDR93, PEX11A, HDDC3, POLR3K,
SNRNP25, AXIN1, MCRIP2, WDR90, ENSG00000228201, LMF1, TELO2, TEDC2, ENSG00000260874, PAQR4, LOC124900372, PAM16, ALG1, ATF7IP2, RSL1D1, ENSG00000263307, ERCC4, MOSMO, AC092119.3, POLR3E, UBFD1, EARS2, TNRC6A, NSMCE1, NSMCE1-DT,
ATXN2L, AC133550.3, AC009133.2, ENSG00000280607, CDIPT, CDIPTOSP, AC120114.2, ZNF768, ENSG00000278922, ORAI3, ENSG00000261487, ABCC12, LOC105371240, HERPUD1, CFAP263, GINS3, AC009118.2, SETD6, ENSG00000289004, CTCF, LOC100505942, AC020978.4, FCSK, IST1, DHODH,
GABARAPL2, NUDT7, MBTPS1, ENSG00000260018, GSE1, FBXO31, MAP1LC3B, ZFPM1, PIEZO1, GALNS, TRAPPC2L, TCF25, TIMM22, ABR, SMG6, SRR, TSR1, ENSG00000289388, NUP88, RPAIN, ALOX12P2, ACADVL, PLSCR3, TNFSF13, AC016876.3,
TRIM16, ALKBH5, USP22, NATD1, WSB1, TRAF4, AC010761.2, PHF12, TP53I13, ENSG00000290082, ZNF207, MIR632, SLFN5, AC022916.1, ENSG00000289211, ZNHIT3, SOCS7, NR1D1, PSMC3IP, AC067852.5, IFI35, RND2, NBR1, ENSG00000267002, ENSG00000267340,
GRN, WNT3, KPNB1, KPNB1-DT, PNPO, ENSG00000234494, HOXB7, ITGA3, PICART1, AKAP1, VEZF1, ENSG00000280233, AC005972.3, TEX2, NHERF1, ENSG00000266036, MIR3615, GGA3, MRPS7, LLGL2, GALK1, JMJD6, METTL23, TMC6, ENSG00000289182,
MCRIP1, P4HB, ANAPC11, ALYREF, DUS1L, TYMS, ENSG00000176912, NDC80, METTL4, RAB12, NDUFV2-AS1, ANKRD12, B4GALT6, AC017100.1, CFAP53, MBD2, SERPINB8, LOC105372165, RBFA, AC090360.1, TPGS1, ENSG00000266933, MIDN, ABHD17A, TLE6,
TLE5, TJP3, PIAS4, ALKBH7, TRAPPC5, ELAVL1, ENSG00000289255, PIN1, PIN1-DT, ENSG00000167807, FDX2, RAVER1, AC114271.1, ILF3, ILF3-DT, SWSAP1, AC024575.1, ELOF1, ZNF136, ZNF563, DNAJB1, EPS15L1, ENSG00000289330, MAST3, SUGP2,
ARMC6, ZNF486, ZNF738, GPI, UBA2, LOC124904695, LSR, ZNF146, ZNF565, ZNF345, ENSG00000291239, ZNF568, ZNF875, PAF1, MED29, FBL, PLD3, C19orf47, SERTAD1, AC010271.2, TGFB1, B9D2, ENSG00000279539, PHLDB3, RTN2,
EML2, MYPOP, PRKD2, SELENOW, CYTH2, LOC105372430, BCAT2, GYS1, RUVBL2, C19orf48P, ENSG00000269403, ZNF610, ZNF28, ZNF468, ZNF320, TMC4, MBOAT7, TSEN34, RPS9, RDH13, AC010327.8, SYT5, ISOC2, ZNF470, ZNF470-DT,
ZNF17, ZNF772, ENSG00000268163, ENSG00000268266, ZNF550, ZNF586, ZSCAN22, LOC105372480, ZNF324B, TRIM28, RN7SL525P, RSAD2, CMPK2, YWHAQ, E2F6, PFN4, ENSG00000276087, ITSN2, CENPO, PTRHD1, AGBL5, OST4, MPV17, BABAM2, RBKS,
SPAST, RASGRP3, ENSG00000119812, SULT6B1, CEBPZOS, HNRNPLL, AC010883.3, TTC7A, MCFD2, MSH6, PSME4, RTN4, FANCL, AC007250.1, PUS10, PEX13, LOC107985767, ENSG00000289855, B3GNT2, C1D, PNO1, DNAAF10, APLF, FBXO48, GFPT1,
GMCL1, TIMCC, AC022201.2, MCEE, MPHOSPH10, SUCLG1, ENSG00000289076, MAT2A, PARTICL, LIPT1, ENSG00000273155, IL18R1, ACOXL-AS1, AC017002.6, ANAPC1, AC110769.2, ENSG00000226856, PTPN4, ACVR2A, WDSUB1, MARCHF7, AC009961.1, NOSTRIN, PPIG, HNRNPA3,
AC079305.3, MIR4444-1, DUSP19, SF3B1, MARS2, TYW5, MAIP1, CFLAR, FZD7, AC069148.1, SUMO1, RPL37A, RPL37A-DT, CTDSP1, AC021016.3, LOC124906119, DNPEP-AS1, RHBDD1, ENSG00000290086, NUCLEOLIN, HDAC4, HDAC4-AS1, C20orf96, NRSN2-AS1, NRSN2,
SDCBP2-AS1, PTPRA, CENPB, AL133396.2, CRLS1, MCM8-AS1, FERMT1, DTD1, KIZ, HM13, MAPRE1, TGIF2, DLGAP4-AS1, SRC, ADA, PABPC1L, ENSG00000233352, ZSWIM1, NCOA3, ARFGEF2, STAU1, SPATA2, UBE2V1, PARD6B, RAE1,
ENSG00000291067, RAB22A, ATP5F1E, ENSG00000289837, PRELID3B, FAM217B, ADRM1, PTK6, RTEL1-TNFRSF6B, RTEL1, OPRL1, RGS19, MRPL39, IFNAR2, IFNAR2-IL10RB, GART, SON, HLCS, HLCS-AS1, DYRK1A, AP001437.1, AP001437.2, PRDM15, ABCG1, PKNOX1,
UBE2G2, ENSG00000236519, POFUT2, ENSG00000223768, TXNRD2, DGCR8, SNAP29, PI4KA, ENSG00000233720, CASTOR1, PATZ1, EIF4ENIF1, AL096701.4, AL022313.2, ST13, XPNPEP3, CCDC134, TTLL1, SIRAL2, ZBED4, ALG12, CRELD2, SELENOO, TRABD-AS1, NCAPH2,
LMF2, CHKB, CHKB-DT, LOC124906209, BHLHE40, CRELD1, TATDN2, ENSG00000289763, ENSG00000272410, VGLL4, TBC1D5, LOC105376975, SLC4A7, CMC1, LRRFIP2, ENSG00000290046, GOLGA4, WDR48, SCN11A, GORASP1, TTC21A, EIF1B, ENTPD3-AS1, SS18L2, LZTFL1,
AC099782.2, NBEAL2, PLXNB1, RBM6, ABHD14B, UQCC5, PRKCD, SELENOK, ENSG00000289063, DENND6A, DENND6A-DT, KBTBD8, AC020655.1, MIR4795, PROS1, NIT2, CEP97, ABHD10, SPICE1, ENSG00000285943, NAA50, B4GALT4, TMEM39A, SNX4, ALG1L1P,
UBA5, ACAD11, ARMC8, ZBTB38, RNF7, ENSG00000285558, RNF13, ENSG00000240875, SERPINI1, MYNN, GPR160, NCEH1, AC108667.2, CCDC39-AS1, CCDC39, YEATS2, DVL3, DNAJB11, TBCCD1, XXYLT1, DLG1, AC128709.1, DRC9, RPL35A, CTBP1,
CTBP1-DT, UVSSA, NELFA, MXD4, NCAPG, DCAF16, RELL1, UGDH, UGDH-AS1, CHIC2, SRD5A3, ENSG00000288695, AASDH, ENSG00000269921, YTHDC1, STBD1, ENSG00000289515, PKD2, AC131944.1, SLC39A8, MANBA, SEC24D, EXOSC9, MFSD8, ABHD18,
JADE1, SCLT1, NOAZFP, OTUD4, TMEM154, FAM218A, ENSG00000198948, WDR17, AGA, SNX25, CFAP97, MARCHF6-DT, MARCHF6, PRKAA1, ENSG00000288911, ENSG00000177738, ARL15, ENSG00000288957, DEPDC1B, ENSG00000287434, SREK1IP1, CWC27, CENPH, ENSG00000280187, CCDC125,
ENSG00000272081, HMGCR, AC008897.2, CERT1, POLK, RHOBTB3, AC008840.1, CAST, FAM174A, FAM174A-DT, ENSG00000286503, DCP2, SEMA6A, SEMA6A-AS2, TNFAIP8, SNX24, HINT1, CDC42SE2, IRF1, SEPTIN8, ENSG00000279691, VDAC1, AC008608.2, AC005355.1, JADE2,
TMCO6, ENSG00000288892, ARHGAP26, NR3C1, PPARGC1B, G3BP1, LOC100652758, LARP1, CNOT8, LINC01366, STK10, CPLX2, UIMC1, GRK6, TMED9, NHP2, ENSG00000289726, ZNF879, TBC1D9B, LINC00847, HEIH, TRIM52, ENSG00000248275, DUSP22, ENSG00000287265,
WRNIP1, LYRM4-AS1, LOC105374910, JARID2, TPMT, KDM1B, E2F3, ENSG00000289981, SOX4, TDP2, ACOT13, H1-4, H4C5, ENSG00000224157, ABHD16A, NEU1, ZBTB12, WHR1, DXO, AGPAT1, HMGA1, DEF6, PPIL1, UBR2, CDC5L,
KHDC1, TBX18, ZNF292, LOC124901355, MDN1, MMS22L, MIR2113HG, PREP, ENSG00000286084, MICAL1, TRAF3IP2, GOPC, MCM9, AL137009.1, NCOA7, RNF146, MAP3K5, KATNA1, ARID1B, LPAL2, GET4, TNRC18, AC006483.2, CCZ1, ZNF316,
CCZ1B, ITGB8, SNHG26, SPMIP4, SNX10, SKAP2, HOXA1, HOTAIRM1, ENSG00000276528, CCT6A, PSPH, ZNF273, ASL, RFC2, GTF2I, RCC1L, ENSG00000242073, POM121C, LINC03009, PTPN12, PHTF2, TMEM60, CROT, TP53TG1, ENSG00000273623,
ENSG00000276185, DBF4, SLC25A40, PEX1, RBM48, SEM1, PCOLCE-AS1, MUC12-AS1, TRIM56, AP1S1, NAPEPLD, ENSG00000235354, CCDC71L, PNPLA8, SAMTOR, SMIM30, ENSG00000289630, TES, ENSG00000279086, WASL, WASL-DT, CALU, SMKR1, LOC105375501, ENSG00000290319,
TRIM24, SLC37A3, RNY1, ZNF862, SMARCD3, XKR6, CTSB, LONRF1, C8orf48, FHIP2B, RHOBTB2, PPP2R2A, TTI2, SNORD13, RNF170, HOOK3, MIR4469, CEBPD, ARFGEF1, ARFGEF1-DT, LINC01607, NBN, RBM12B, RBM12B-DT, RBM12B-AS1,
VIRMA, VIRMA-DT, POP1, RIDA, ATP6V1C1, AP003550.1, ENSG00000253582, EIF3E, MTBP, MRPL13, DERL1, FAM91A1, TYW2, TRIB1, EFR3A, THEM6, LNCOC1, ZC3H3, RN7SKP175, AC067930.8, ENSG00000181135, SACK1H, MIR4664, IQANK1, PLEC,
MROH1, TONSL, ZNF7, C8orf33, DOCK8, DOCK8-AS1, RCL1, CCDC171, SAXO1, RRAGA, MTAP, ENSG00000264545, B4GALT1, B4GALT1-AS1, UBAP2, ENSG00000288949, RN7SKP114, DCAF12, MYORG, MELK, POLR1E, ENSG00000291061, ENSG00000180071, ENSG00000204860, UBQLN1,
UBQLN1-AS1, LOC101927993, GALNT12, LOC124902229, ZNF189, MRPL50, FSD1L, TXN, SHOC1, KIAA1958, ENSG00000230185, WDR31, HDHD3, POLE3, C9orf43, TMEM268, ZBTB43, CIZ1, SET, SH3GLB2, CRAT, ENSG00000204055, LOC128092248, ENSG00000273249, WDR5,
CAMSAP1, ENSG00000238058, UBAC1, SEC16A, C9orf163, AGPAT2, EDF1, FBXW5, C8G, TUBB4B, ENSG00000283411, EHMT1, ARRDC1-AS1, PPEF1, KLHL15, EIF2S3, ATP6AP2, FUNDC1, ENSG00000288759, ARAF, ENSG00000289890, TIMP1, HDAC6, PRAF2, PRICKLE3,
CCDC22, ENSG00000230216, SMC1A, RIBC1, FAM120C, MAGEH1, MIR4536-2, MIR4536-1, SPIN2B, AL022157.1, OGT, RLIM, TIMM8A, TMEM164, PGRMC1, LAMP2, THOC2, XIAP, AIFM1, AL139234.1, TREX2, HAUS7, DNASE1L1, TAFAZZIN, DKC1,
CMC4, BRCC3, MTCP1, ENSG00000272438, AL645608.8, CEP104, DFFB, RNF207, ENSG00000226944, KLHL21, PARK7, PEX14, MAD2L2, FHAD1, EPHA2, ENSG00000227959, RPS6KA1, WDTC1, ENSG00000224311, AHDC1, PTP4A2, LOC128031832, S100PBP, YARS1, AK2,
PHC2, ENSG00000233246, NCDN, KIAA0319L, THRAP3, AL513220.1, PPIE, FOXJ3, KLHL27, LRRC41, UQCRH, CMPK1, SPATA6, FAF1, TXNDC12, IFT25, LRRC42, ALG6, SLC35D1, SPATA1, GNG5, LRRC8D, ENSG00000272931, DIPK1A, ENSG00000289544,
TMED5, CCDC18, BCAR3, MIR760, AL049796.1, AC104506.1, TMEM167B, TMEM167B-DT, CSDE1, SLC22A15, CD58, RNVU1-19, AC253572.2, PEX11B, GNRHR2, NBPF11, MINDY1, SNX27, CHTOP, ENSG00000271853, AL162258.2, ILF2, AL358472.4, PMVK, AL451085.1,
DAP3, YY1AP1, ARHGEF2, ARHGEF2-AS2, MEF2D, NES, PFDN2, NIT1, SDHC, GORAB, GORAB-AS1, RABGAP1L-DT, LINC01686, DHX9, ENSG00000287808, INAVA, ADIPOR1, ZC3H11A, ZBED6, PIK3C2B, PLXNA2, FLVCR1, FLVCR1-DT, TP53BP2, ENSG00000288999,
PGBD5, LOC124904544, FAM89A, NTPCR, RPS15P2, AL355472.2, ENSG00000289057, HNRNPU, BX323046.1, AL158211.3, FZD8, MIR4683, LOC441666, EIF4EBP2, SLC29A3, ASCC1, ANAPC16, BMS1P4-AGAP5, GLUD1P3, BMS1P4, ENSG00000290737, COMTD1, WAPL, WAPL-DT, ATAD1,
CFL1P1, IFIT2, LOC124902477, SLC35G1, TLL2, LCOR, ARHGAP19, ARHGAP19-SLIT1, FRAT1, ANKRD2, DNMBP, SLF2, AL138762.1, KAZALD1-DT, LDB1, NOLC1, C10orf95-AS1, MXI1, PDCD4, ENSG00000203497, ABLIM1, PRDX3, NSMCE4A, ABRAXAS2, MIR210,
MIR210HG, PIDD1, TSPAN4, TOLLIP, TOLLIP-DT, NUP98, PGAP2, STIM1, STIM1-AS1, TRIM21, ENSG00000291144, AC091564.6, MRPL17, LOC124902629, ENSG00000289919, TEAD1, BTBD10, AC021269.3, C11orf58, PIK3C2A, NAV2, ENSG00000270607, KIF18A, HIPK3, SSRP1,
TAF6L, AP001160.2, NAA40, SLC25A45, ENSG00000290061, LTBP3, AP5B1, SLC29A2, RBM4, UNC93B1, RELT, UCP2, AP003717.4, RNF169, DLG2, TMEM126B, CCDC83, ENSG00000279742, FUT4, ARHGAP42, ARHGAP42-AS1, YAP1, YAP1-DT, POGLUT3, C11orf52,
DIXDC1, PCSK7, RNF214, ATP5MG, AP001267.1, ENSG00000285827, AP001267.4, IFT46, HMBS, LOC124902771, ROBO3, RPUSD4, SIRAL1, TIRAP, KCNJ5-AS1, RAD52, CD9, ENSG00000269968, MLF2, TPI1, PTPN6, LINC02366, MRPS35, ENSG00000256377, FAR2,
SLC38A1, SLC38A4-AS1, RND1, FKBP11, KMT2D, SMARCD1, CERS5, KRT8, ENSG00000273046, HNRNPA1, ENSG00000289154, ENSG00000144785, CNPY2, PAN2, TIMELESS, BAZ2A, DCTN2, ATP23, PPM1H, SRGAP1, RAP1B, BEST3, RAB3IP, RAB3IP-DT, ENSG00000245904,
BTG1, SOCS2-AS1, METAP2, AMDHD1, CCDC38, CHST11, ALDH1L2, WASHC4, ENSG00000257221, SVOP, ENSG00000279630, SH2B3, VSIG10, BICDL1, CABP1, CABP1-DT, ORAI1, MLXIP, RILPL2, SCARB1, SLC15A4, AC137590.2, EP400P1, FBRSL1, LATS2,
DGKH, ITM2B, ATP7B, ALG11, ENSG00000289878, GGACT, ARGLU1, ENSG00000272274, TTC5, AL356019.1, ENSG00000259130, PRMT5-DT, HAUS4, MIR4707, CDH24, LOC105370705, CARMIL3, ARHGAP5, ENSG00000258655, RN7SL1, PYGL, FRMD6, ENSG00000258537, PSMC6, CDKN3,
ZBTB25, ZBTB1, PLEKHG3, MAX, ENSG00000259033, TTC9, ACOT6, MIDEAS, NEK9, AL049780.2, TTLL5, ERG28, LINC02288, CIPC, ENSG00000259164, ENSG00000259053, DDX24, IFI27L1, DICER1, DICER1-AS1, SCARNA13, SLC25A29, LINC00523, ENSG00000258404, BRF1,
PACS2, ARHGAP11B-DT, ARHGAP11B, MTMR10, ENSG00000259720, FMN1, KATNBL1, SLC12A6, TP53BP1, MAP1A, EIF3J-DT, AC051619.6, DUT, DUT-AS1, SECISBP2L, MNS1, TCF12-DT, TCF12, ENSG00000285253, PARP16, DENND4A, PIAS1, EWSAT1, PARP6, PML,
UBE2Q2, ETFA, ENSG00000290666, FAH, UBE2Q2P1, LINC00933, NMB, ABHD2, AC013565.3, POLG, POLG-DT, LOC105371031, ENSG00000289200, LUNAR1, NPRL3, CAPN15, ENSG00000277142, PIGQ, ENSG00000282907, CIAO3, RPUSD1, CHTF18, UNKL, CLCN7, E4F1,
ABCA17P, ABCA3, ATP6V0C, ENSG00000259784, SRRM2, SRRM2-AS1, OR1F1, LOC105371062, EEF2KMT, ZC3H7A, AC010654.1, AC007601.2, EEF2K, RBBP6, AC145285.3, SEZ6L2, ASPHD1, TMEM219, SMG1P5, SEPHS2, ZNF689, ENSG00000289491, PYCARD-AS1, ENSG00000288753, PDP2,
RIPOR1, SLC7A6, IL34, ENSG00000260156, TAT-AS1, PHLPP2, AC009097.4, CFDP1, AC009163.7, KARS1, ENSG00000166848, CMC2, CENPN, ENSG00000286221, KLHL36, USP10, AC135012.2, ENSG00000260498, CYBA, ACSF3, PRPF8, AC130343.2, MIR22HG, RPA1, SMYD4,
MIR212, MIR132, HIC1, ZFP3, ZFP3-DT, SLC16A13, GABARAP, ENSG00000279641, LINC00324, KRABD2, AC135178.4, DRC3, TOM1L2, TVP23B, ALDH3A2, DHRS7B, MAP2K3, SPAG5, ENSG00000227543, RPL23A, FLOT2, AC024267.6, GIT1, RAB11FIP4, LIG3,
PIP4K2B, LASP1, PSMD3, P3H4, TMEM106A, ATXN7L3, ATXN7L3-AS1, DBF4B, CDC27, SCRN2, DLX4, PPP1R9B, SPATA20, TOM1L1, PCTP, BCAS3, METTL2A, AMZ2P1, ENSG00000237854, ENSG00000291214, PRKAR1A, SLC16A5, SLC25A19, WBP2, MIR636,
CYTH1, LGALS3BP, CBX2, CBX4, TBC1D16, CCDC40, RENO1, BAHCC1, PCYT2, AP001178.1, ZBTB14, TWSG1, TWSG1-DT, ROCK1, MIB1, RBBP8, AC090912.1, MIR4741, TTC39C, TTC39C-AS1, MAPRE2, SMAD2, ENSG00000279629, MEX3C, NEDD4L,
MALT1, MALT1-AS1, TIMM21, FBXO15, PTGR3, NFATC1, HSBP1L1, AC004156.1, R3HDM4, CIRBP-AS1, DAZAP1, REXO1, SGTA, APBA3, HDGFL2, TIPE1, CRB3, ENSG00000167774, RPS28, NDUFA7, ZNF699, ICAM1, PDE4A, KEAP1, DNM2,
MIR638, SMARCA4, LDLR, CCDC159, ZNF441, ZNF20, ZNF443, ENSG00000268870, TRIR, ADGRE5, PKN1, MRPL34, BST2, BISPR, FKBP8, UPF1, GMIP, ZNF14, ZNF737, ZNF66, ZNF429, CCNE1, ENSG00000267611, GARRE1, AC010504.1,
ZNF829, RINL, SIRT2, NFKBIB, FBXO27, ZFP36, DYRK1B, EGLN2, CYP2T1P, ERFL, GSK3A, PAFAH1B3, PRR19, AC006213.2, ENSG00000267191, ZNF233, ENSG00000267173, ZNF285, ENSG00000267188, ZNF229, PPM1N, MIR330, EML2-AS1, MIR3191, ZNF114,
ENSG00000268186, SYNGR4, TMEM143, DBP, SEC1P, PRMT1, TBC1D17, ETFB, ENSG00000269388, LINC01530, ZNF613, ZNF480, AC010320.3, ZNF347, NDUFA3, OSCAR, LENG9, PPP1R12C, ZNF543, SH3YL1, ACP1, IAH1, KLF11, ROCK2, NBAS,
LAPTM4A, ENSG00000223734, TP53I3, NCOA1, ADCY3, RAB10, CENPA, FOSL2, YPEL5, EHD3, EML4, EML4-AS1, LRPPRC, ENSG00000288707, FBXO11, LOC100506235, EML6, PRORSD1P, MXD1, TGFA, ZNF638, DOK1, HK2, MRPL19, DNAH6,
ENSG00000290085, AC062037.3, VAMP8, ZNF514, ANKRD39, ACTR1B, LOC124900516, AC079447.1, C2orf15, NCK2, ZC3H8, TTL, RABL2A, RPL23AP7, CCDC93, ENSG00000279227, STEAP3, RNU4ATAC, ENSG00000265451, CCNT2, ENSG00000224043, R3HDM1, ZRANB3, KIF5C, NMI,
ARL5A, GCA, B3GALT1, AC073050.1, SPC25, ENSG00000234350, ERICH2, AC007405.2, AGPS, AGPS-DT, IFT70B, PDE11A, ANKRD44, ENSG00000225979, PLCL1, FTCDNL1, CASP8, FAM117B, ENSG00000227946, KLF7, MIR7845, IKZF2, AC079610.1, SMARCAL1, ENSG00000235042,
BCS1L, ZNF142, ANKZF1, ATG9A, CUL3, SP140L, PTMA, ENSG00000237126, HES6, NDUFA10, TRIB3, ENSG00000226644, ENSG00000286022, AL121899.4, DDRGK1, PANK2, ENSG00000229539, SMOX, PCNA, GPCPD1, TMX4, ENSG00000229766, KAT14, PET117, DZANK1,
POLR3F, RALGAPA2, ENSG00000282870, HM13-AS1, MYH7B, GSS, AL035420.3, RAB5IF, IFT52, Z98752.4, OSER1, OSER1-DT, VAPB, LSM14B, ENSG00000289236, GMEB2, MHENCR, BTG3, C21orf91, SCAF4, ETS2, BRWD1, ENSG00000255568, SLC37A1, ENSG00000260924,
ENSG00000289481, COMT, LINC00896, THAP7, THAP7-AS1, MAPK1, CABIN1, KIAA1671, LRP5L, HPS4, SRRD, PITPNB, TTC28-AS1, ENSG00000277460, NIPSNAP1, ZMAT5, UQCR10, YWHAH-AS1, YWHAH, LARGE1, MIR658, JOSD1, SUN2, APOBEC3B, PDGFB,
SLC25A17, DESI1, XRCC6, TCF20, ENSG00000182057, EFCAB6, EFCAB6-DT, SAMM50, ENSG00000235159, ENSG00000289044, PPARA, MIR6821, TTLL3, RPUSD3, TSEN2, NUP210, ANKRD28, CLASP2, VILL, OXSR1, ZNF620, FYCO1, ENSG00000288717, SETD2, ENSG00000227398,
MAP4, NME6, ENSG00000289043, TREX1, SHISA5, PRKAR2A, PRKAR2A-AS1, GPX1, PTPRG, FOXP1, GBE1, NXPE3, PHLDB2, AC117509.1, NEPRO-AS1, RMP64, ATP6V1A, QTRT2, CCDC191, ZBTB20, AC026341.1, ENSG00000288896, ARHGAP31, ARHGAP31-AS1, EAF2,
IQCB1, HSPBAP1, TPRA1, PIK3R4, RYK, NME9, DIPK2A, ENSG00000244541, IFT80, SMC4, ENSG00000240429, SOX2-OT, AP2M1, TRA2B, ENSG00000197099, TMEM44, ENSG00000229334, LOC124909475, TNK2, PAK2, ENSG00000226435, ENSG00000291192, ZNF141, AC079140.6, ENSG00000248564,
ABCA11P, ATP5ME, MYL5, PCGF3, NSD2, ZFYVE28, SH3BP2, TBC1D14, SH3TC1, ENSG00000231160, TLR6, FRYL, SNORA26, DANCR, LOC107986281, MIR4449, REST, RUFY3, AC009570.1, CNOT6L, CFAP299, HERC6, EIF4E, AC019131.1, ADH5,
LOC100507053, CISD2, LEF1-AS1, CASP6, ELOVL6, TIFA, NUDT6, AFG2A, SPRY1, ANKRD50, RAB33B, RAB33B-AS1, ENSG00000145391, SCOC, LSM6, SLC10A7, PRMT9, ARHGAP10, LRBA, TMA16, SAP30, SAP30-DT, CENPU, DNAH5, RAI14,
ENSG00000251131, HMGCS1, GPX8, SETD9, AC008937.1, SLC30A5, KGD4, HEXB, LUCAT1, GGCTP1, RIOK2, AC008883.3, RGMB, RGMB-AS1, CHD1, LOC100289230, MACIR, ENSG00000289260, ENSG00000272523, ENSG00000224032, SNORA13, REEP5, PPIC, ENSG00000249996, GRAMD2B,
LYRM7, GDF9, UQCRQ, C5orf15, TCF7, EGR1, PCDHA8, HDAC3, GM2A, RNF145, ERGIC1, BNIP1, ENSG00000253172, SFXN1, TSPAN17, HNRNPAB, ZNF354A, RUFY1, SNRNP48, EEF1E1, ENSG00000265818, TFAP2A-AS2, JARID2-AS1, H4C1, H4C2,
HCG11, ZNF322, ENSG00000287966, POM121L2, H2BC13, H2AC13, ENSG00000217862, H4C11, SCAND3-AS1, TRIM27, ZNF311, ATAT1, NRM, HLA-C, ENSG00000288813, LY6G5C, LSM2, HSPA1B, ENSG00000289829, TAP2, ENSG00000250264, LINC03219, ENSG00000289559, BRD2, HCG25,
ENSG00000289975, ZNF76, SRSF3, BTBD9, SLC29A1, PAQR8, GCLC, BAG2, ENSG00000226803, LINC00680, LOC101927293, ENSG00000283352, ADGRB3, ENSG00000230910, LOC127898563, B3GAT2, KHDC1-AS1, ENSG00000243501, PHIP, AL356776.2, BCKDHB, IBTK, TPBG, SYNCRIP, ENSG00000271793,
KLHL32, TSTD3P, ASCC3, ENSG00000260000, PDSS2, GTF3C6, ENSG00000228624, ARHGAP18, IFNGR1, HECA, HIVEP2, EPM2A, AL023806.1, LATS1, LOC645967, PCMT1, SYNJ2, ACAT2, SOD2-OT1, SOD2, RNASET2, GPR146, EIF3B, ENSG00000290091, FBXL18,
KDELR2, INTS15, SNX13, ENSG00000279048, SNX10-AS1, HOXA10, FKBP14, NOD1, NT5C3A, YAE1-DT, YAE1, ZMIZ2, AC099681.2, SUMF2, ZNF736, RABGEF1P1, POM121, HIP1, DYNC1I1, LMTK2, SRPK2, CAPZA2, IQUB, IMPDH1, CCDC136,
CEP41, MKLN1, ZC3HAV1, ZNF783, ZNF746, KRABD3, RNF32-DT, RNF32, UBE3C, BMP1, GINS4, GPAT4, ENSG00000253133, HGSNAT, AC013701.2, CHD7, SGK3, TRAM1, LACTB2-AS1, HEY1, FABP5, ENSG00000254027, CHMP4C, SNX16, LINC02235,
CA13, ENSG00000258256, DECR1, OTUD6B, OTUD6B-AS1, TRIQK, NIPAL2, COX6C, AC105328.1, ENSG00000253669, EXT1, PVT1, LOC124902026, ASAP1, DNAAF11, ENSG00000289050, ST3GAL1, ENSG00000261220, CPSF1, AC233992.3, VLDLR, VLDLR-AS1, SPATA6L, RIGI, SMU1,
UBE2R2, RPP25L, IL11RA, KLF9, RFK, GNAQ, CENPP, NOL8, CARD19, FAM120A, ENSG00000289031, PTCH1, PRXL2C, ZNF782, ANP32B, UGCG, SUSD1, ENSG00000225513, ZFP37, FKBP15, SLC31A1, RGS3, AL138895.1, MEGF9, C5,
GSN, HSPA5, HSPA5-DT, ENSG00000234705, NTMT1, FAM78A, MRPS2, PIERCE1, TMEM141, ENSG00000272896, MAN1B1, MAN1B1-DT, PNPLA7, ARRDC1, STS, PUDP, MIR4767, HCCS, HCCS-DT, MSL3, ENSG00000282840, CLTRN, CA5BP1, ENSG00000285602, RBBP7,
BCOR, USP9X, RP2, NDUFB11, RBM10, WAS, PQBP1, TIMM17B, TFE3, ENSG00000280116, ENSG00000289245, PPP1R3F, ENSG00000286181, ENSG00000290184, IQSEC2, MAGED2, NBDY, SPIN3, LINC01278, EFNB1, HDAC8, ENSG00000285547, COX7B, DIAPH2, TSPAN6,
ENSG00000289923, LONRF3, BCORL1, ENOX2, FIRRE, STK26, CT45A10, ATP11C, FMR1, FMR1-AS1, ENSG00000274086, TMEM185A, IRAK1, MIR718, FAM3A, FUNDC2, LOC100288175, DVL1, ATAD3B, GNB1, SKI, GFOD3P, KCNAB2, GPR157, TMEM201,
AGTRAP, MIIP, KAZN, TMEM82, CROCCP3, CROCCP2, LOC124903871, SH2D5, AL663074.1, RAP1GAP, SRSF10, NIPAL3, ENSG00000259984, SELENON, PAFAH2, ARID1A, ENSG00000290006, SESN2, SNORA44, SNORA16A, SNHG12, PEF1, ENSG00000235790, AC114488.3, AL354919.1,
BSDC1, NHSL3, SFPQ, LSM10, CDCA8, MANEAL, ZFP69B, ZFP69B-DT, CTPS1, ZNF691, ZNF691-DT, MOB3C, NRDC, ECHDC2, DHCR24, ENSG00000233203, AC096536.2, HSD52, FGGY, GADD45A, ODF2L, GCLM, RWDD3, RWDD3-DT, CDC14A,
SORT1, GNAT2, KCNA2, WDR77, ATP5PB, BCAS2, ATP1A1, PTGFRN, RNVU1-15, RNVU1-14, AC245014.3, NBPF12, RNVU1-8, BOLA1, CERS2, TUFT1, AL365436.2, MRPL9, OAZ3, S100A11, SLC27A3, ENSG00000289935, PBXIP1, EFNA4, EFNA4-EFNA3,
MTX1, SCAMP3, ASH1L, ENSG00000203761, ENSG00000288835, HDGF, DUSP23, ALDH9A1, ENSG00000215838, POU2F1, ENSG00000272205, CREG1, KIFAP3, SUCO, KIAA0040, ENSG00000273062, TOR3A, ZNF281, ARL8A, KCNH1, ENSG00000234233, NEK2-DT, DTL, INTS7, PROX1,
PROX1-AS1, PTPN14, SEPTIN7P13, ENSG00000291068, SRP9, MIR6741, H3-3A, ENSG00000272562, TAF5L, EXO1, ENSG00000288723, MAP1LC3C, CEP170, SDCCAG8, ZNF672, ENKUR, THNSL1, MTPAP, PARD3, ZNF22-AS1, ZNF22, ZFAND4, NCOA4, RTKN2, SIRT1,
CCAR1, HK1, AL844892.2, SORBS1, GOLGA7B, GOLGA7B-DT, CWF19L1, POLL, DPCD, GBF1, C10orf95, ADD3, ADD3-AS1, TCF7L2, ADRB1, MCMBP, PSTK, ENSG00000226900, TUBGCP2, ZNF511, ZNF511-PRAP1, ANO9, LOC124906938, PNPLA2, CRACR2B

Transcription factor: ELF1 (E74 like ETS transcription factor 1)
